# EIF3F

Organism: Homo sapiens
Source: Harmonizome dataset Pathway Commons Protein-Protein Interactions
Set type: interacting protein
Association: protein-protein associations from low-throughput or high-throughput protein-protein interaction data
Measurement: association by data aggregation

eukaryotic translation initiation factor 3, subunit F.  (NCBI Entrez Gene Database, 8665)

Genes (1491):
A1CF, AAK1, AARS1, ABCD1, ABCE1, ABCF1, ABT1, ACACA, ACLY, ACOT13, ACOT8, ACOT9, ACOX1, ACTBL2, ACTG1, ACTG2, ACTL6A, ACTN1, ACTN2, ACTN3, ACTN4, ACTR3, ADD1, ADD3, ADK,
AFDN, AFG3L2, AGBL1, AGO1, AGO3, AGPAT5, AGRN, AHCY, AHNAK, AIFM1, AIMP1, AIMP2, AKAP1, AKAP8, AKR1C1, ALAD, ALB, ALDH18A1, ALDH1B1, ALDH1L2, ALDH2, ALDH3A2, ALDOA, ALMS1, ALYREF,
ANAPC1, ANAPC2, ANP32A, ANP32B, ANXA1, ANXA2, AP1B1, AP2A1, AP2A2, AP2B1, AP2M1, AP3B1, APEH, APEX1, API5, APOB, APOBEC3C, APP, ARF6, ARG1, ARHGAP4, ARHGEF1, ARHGEF12, ARHGEF2, ARHGEF7,
ARL2, ARNT, ARPC3, ARPC4, ARRB1, ARRB2, ASCC2, ASCC3, ASF1A, ASF1B, ASPH, ATAD1, ATAD3A, ATAD3C, ATG7, ATIC, ATL3, ATP1A1, ATP1A2, ATP1A3, ATP1A4, ATP2A1, ATP2A2, ATP2A3, ATP2B1,
ATP2B2, ATP2B3, ATP2B4, ATP4A, ATP5F1A, ATP5F1B, ATP5F1C, ATP5F1D, ATP5PB, ATP5PD, ATP5PO, ATP6V1A, ATP6V1B2, ATP6V1H, ATXN1, ATXN10, ATXN2L, AUH, AURKA, AURKB, AZI2, BABAM2, BAG2, BAG6, BCAP31,
BCAS2, BCLAF1, BMP2K, BROX, BUB3, BUD23, BUD31, BYSL, BZW2, C19orf53, C1QBP, CACYBP, CAD, CALCOCO2, CAMK2D, CAMK2G, CAMKK2, CAND1, CANX, CAP1, CAPN2, CAPRIN1, CAPZA1, CAPZB, CARD9,
CARS1, CAT, CAVIN1, CAVIN3, CBX3, CCAR1, CCDC124, CCDC86, CCDC88C, CCNA1, CCNT1, CCT2, CCT3, CCT4, CCT5, CCT6A, CCT7, CCT8, CD81, CDC37, CDC42, CDC5L, CDK11A, CDK11B, CDK19,
CDK2AP1, CDK3, CELF1, CELF2, CFAP410, CFL1, CFLAR, CHCHD1, CHCHD2, CHD3, CHERP, CHI3L1, CHLSN, CHTF18, CIRBP, CKAP4, CKAP5, CLGN, CLIC2, CLIC5, CLNS1A, CLPB, CLTB, CLTC, CMAS,
CNBP, CNN2, CNOT1, CNOT10, CNOT11, CNOT3, CNP, COBLL1, COL17A1, COL8A1, COLGALT1, COMT, COPA, COPB1, COPB2, COPE, COPG1, COPG2, CORO1B, CORO1C, CORO7, CPNE1, CPSF1, CPSF2, CPSF3,
CPSF6, CPSF7, CPT1A, CRYBG1, CSDE1, CSE1L, CSNK1A1, CSNK2A1, CSNK2A2, CSNK2B, CSTF1, CSTF2, CSTF3, CTNND1, CTPS1, CTPS2, CTSB, CUL4A, CUL4B, CWF19L1, CYFIP1, CYFIP2, CYRIA, CYRIB, DAB2,
DAP3, DARS1, DARS2, DAZAP1, DBR1, DCAF1, DCD, DCTN2, DDA1, DDB1, DDOST, DDR1, DDRGK1, DDX1, DDX17, DDX18, DDX21, DDX23, DDX27, DDX39B, DDX3X, DDX3Y, DDX42, DDX46, DDX47,
DDX5, DDX50, DDX54, DDX55, DDX56, DDX6, DECR1, DHCR24, DHCR7, DHRS2, DHX15, DHX16, DHX30, DHX38, DHX57, DHX8, DHX9, DIAPH1, DIMT1, DIS3, DKC1, DLAT, DLD, DLST, DNAH1,
DNAJA1, DNAJA2, DNAJB1, DNAJC10, DNAJC9, DNM1, DNM1L, DNM2, DNM3, DOCK8, DOHH, DPY30, DPYSL2, DRG1, DSC1, DSG1, DSP, DST, DTX1, DTYMK, DUS3L, DYNC1H1, DYNC1I2, DYNC1LI1, DYNC1LI2,
DYNLL1, ECPAS, EEA1, EEF1A1, EEF1A1P5, EEF1A2, EEF1B2, EEF1D, EEF1E1, EEF1G, EEF2, EFTUD2, EGFR, EHHADH, EIF1B, EIF2S1, EIF2S2, EIF2S3, EIF3A, EIF3B, EIF3C, EIF3CL, EIF3D, EIF3E, EIF3G,
EIF3H, EIF3I, EIF3J, EIF3K, EIF3L, EIF3M, EIF4A1, EIF4A2, EIF4B, EIF4E, EIF4E2, EIF4EBP1, EIF4EBP3, EIF4ENIF1, EIF4G1, EIF4G2, EIF4G3, EIF4H, EIF5, EIF5B, ELAVL1, ELMO2, EMG1, EML3, EML4,
ENO1, EPB41, EPB41L1, EPB41L2, EPN1, EPPK1, EPRS1, EPS15, ERGIC3, ERH, ERI1, ERLIN1, ERLIN2, ESF1, ESYT1, ESYT2, EWSR1, EXOC5, EXOSC10, EXOSC4, EXOSC5, EXOSC6, FAF1, FAF2, FAM120A,
FAM151B, FAR1, FARP1, FARSB, FASN, FASTKD2, FAU, FBL, FBXO32, FBXO6, FDFT1, FECH, FEN1, FER, FERMT3, FGFBP1, FHOD1, FIP1L1, FKBP4, FKBP8, FLAD1, FLG2, FLNA, FLNB, FLOT1,
FLOT2, FMR1, FN1, FNTA, FOXC1, FSCN1, FUBP1, FUBP3, FUS, FXR1, G3BP1, G3BP2, G6PD, GAK, GALE, GALK1, GANAB, GAPDH, GAR1, GARS1, GART, GCN1, GDI2, GEMIN5, GFPT1,
GFPT2, GLE1, GLRX3, GLUD1, GMPS, GNA12, GNA13, GNAI2, GNAI3, GNAL, GNAO1, GNAS, GNAT3, GNL3, GOLGA1, GOLGA2, GOLGB1, GPC4, GPKOW, GPRC5A, GRB2, GRB7, GRK2, GRK3, GRWD1,
GSK3A, GSK3B, GSTK1, GSTO1, GTF2B, GTF2E1, GTF2E2, GTF2I, GTF3C1, GTF3C3, GTPBP1, GTPBP10, GTPBP4, GUF1, GVINP1, H1-0, H1-1, H1-10, H1-2, H1-3, H1-4, H1-5, H2AC1, H2AJ, H2AZ2,
H2BC11, H2BC12L, H2BC15, H2BC21, H3-3A, H4C6, HACD3, HADHA, HADHB, HARS1, HARS2, HAT1, HAX1, HBA2, HDAC1, HDAC5, HDAC6, HDLBP, HEATR3, HEBP1, HERC2, HEXIM1, HEXIM2, HKDC1, HLA-B,
HLA-C, HMGA1, HMGB1, HMGB2, HMGB3, HNF4A, HNRNPA0, HNRNPA1, HNRNPA2B1, HNRNPA3, HNRNPAB, HNRNPC, HNRNPD, HNRNPDL, HNRNPF, HNRNPH1, HNRNPH2, HNRNPH3, HNRNPK, HNRNPL, HNRNPLL, HNRNPM, HNRNPR, HNRNPU, HNRNPUL1,
HNRNPUL2, HPSE, HRNR, HS2ST1, HSD17B4, HSDL2, HSP90AA1, HSP90AA2P, HSP90AA4P, HSP90AB1, HSP90AB2P, HSP90AB4P, HSP90B1, HSPA1B, HSPA5, HSPA6, HSPA8, HSPA9, HSPD1, HSPG2, HTATSF1, HTR2A, IARS1, ICAM1, IDH1,
IDH2, IDH3A, IDI1, IDS, IFI16, IGF2BP1, IGF2BP2, IGF2BP3, IGF2R, IGSF8, IK, IKBIP, IKBKB, IKBKE, IKBKG, ILF2, ILF3, ILK, ILKAP, IMMT, IMP3, IMPDH2, IPO4, IPO5, IPO7,
IPO8, IPO9, IQGAP1, ITCH, ITGA4, ITGA5, ITGAV, ITGB1, ITGB2, ITGB4, JUP, KANK2, KARS1, KCNAB1, KCNAB2, KCTD12, KDM1A, KHDRBS1, KHSRP, KIDINS220, KIF2A, KIF5A, KIF5B, KIF5C, KIFC1,
KLB, KLC1, KPNA2, KPNB1, KRT1, KRT10, KRT13, KRT14, KRT15, KRT16, KRT17, KRT18, KRT19, KRT2, KRT31, KRT5, KRT6A, KRT6B, KRT7, KRT73, KRT77, KRT8, KRT80, KRT9, KTN1,
LAD1, LANCL1, LARP1, LARP1B, LARP4, LARP4B, LARS1, LASP1, LCP1, LDHA, LDHB, LGALS1, LGALS3BP, LIG3, LIMD1, LIN7C, LMAN2, LMNA, LONP1, LPCAT1, LPCAT2, LRBA, LRPPRC, LRRC47, LRRC59,
LRRC8C, LSG1, LSM1, LSM12, LSM14A, LSM14B, LSM2, LSM3, LSM6, LSM7, LUC7L, LUC7L2, LUC7L3, LYZ, M6PR, MACF1, MAMDC2, MAP1S, MAP3K11, MAP4, MAP4K4, MAPK1, MAPK14, MAPK8, MAPRE1,
MARCKS, MARCKSL1, MARK1, MARK2, MARK3, MARK4, MARS1, MATR3, MCC, MCL1, MCM2, MCM3, MCM4, MCM5, MCM6, MCM7, MDH2, MDN1, ME2, MED1, MELK, MET, METTL1, MGME1, MICU1,
MOGS, MPG, MPHOSPH10, MPO, MPP1, MRE11, MRM1, MRPL11, MRPL12, MRPL13, MRPL17, MRPL40, MRPL46, MRPL48, MRPL9, MRPS11, MRPS12, MRPS14, MRPS16, MRPS18B, MRPS18C, MRPS2, MRPS22, MRPS23, MRPS27,
MRPS28, MRPS31, MRPS34, MRPS35, MRPS6, MRPS7, MRPS9, MRTO4, MSH2, MSH4, MSH6, MSMO1, MSN, MTA2, MTDH, MTFMT, MTHFD1, MTHFD1L, MTOR, MTREX, MVP, MYBBP1A, MYH10, MYH9, MYL12A,
MYL12B, MYL4, MYL6, MYO1E, MYO1F, NAA15, NAA38, NACA, NAP1L1, NAPA, NAPG, NARS1, NARS2, NASP, NAT10, NCAPD3, NCAPG, NCBP1, NCKAP1L, NCSTN, NDUFA2, NDUFA5, NDUFA9, NDUFS1, NDUFS3,
NDUFV2, NECAP2, NEK9, NELFA, NELFB, NELFCD, NELFE, NFAT5, NFATC2IP, NFU1, NHP2, NIBAN1, NIP7, NME1, NME2, NMT1, NOA1, NOB1, NOC3L, NOC4L, NOLC1, NOMO1, NONO, NOP14, NOP16,
NOP2, NOP53, NOP56, NOP58, NOP9, NOTCH1, NPLOC4, NPM1, NQO2, NRDC, NSF, NSRP1, NSUN2, NUCLEOLIN, NUDC, NUDT21, NUFIP2, NUMA1, NUP155, NUP205, NUP210, NUSAP1, NXF1, OBSL1, OGDH,
OGDHL, OLA1, OPLAH, OSBPL3, OSBPL6, OTULINL, P4HB, PA2G4, PABPC1, PABPC3, PABPC4, PABPN1, PAFAH1B2, PAICS, PARN, PARP1, PARP4, PBXIP1, PCBP1, PCBP2, PCNA, PDAP1, PDCD10, PDCD5, PDCD6IP,
PDF, PDHA1, PDHB, PDIA4, PDIA6, PDLIM5, PDPK1, PECR, PEG10, PEG3, PELO, PELP1, PES1, PFKL, PFKP, PGAM5, PGD, PGGT1B, PGK1, PHB1, PHF3, PHF5A, PHGDH, PI4KA, PICALM,
PIM1, PIP4K2A, PKM, PKN1, PKN2, PKP3, PLAA, PLEC, PLIN3, PLK1, PLOD1, PLOD3, PLRG1, PLS1, PLS3, PNO1, PNPLA6, POLD1, POLD2, POLD3, POLDIP2, POLDIP3, POLE, POLE3, POLE4,
POLR1A, POLR1C, POLR1G, POLR2A, POLR2B, POLR2C, POLR2D, POLR2E, POLR2H, POLR2I, POLR3A, POLR3C, POLR3D, POLRMT, POP1, POP4, POP5, PPA2, PPID, PPIG, PPIL4, PPP1CA, PPP1CB, PPP1CC, PPP1R10,
PPP2CA, PPP2CB, PPP2R1A, PPP2R2A, PPT1, PRDX1, PRDX3, PRDX6, PRKAA1, PRKAA2, PRKAB1, PRKAB2, PRKACA, PRKACB, PRKAG1, PRKAG2, PRKCA, PRKCB, PRKCD, PRKCI, PRKDC, PRMT1, PRMT5, PRP4K, PRPF19,
PRPF3, PRPF31, PRPF4, PRPF6, PRPF8, PRPS2, PRR4, PRRC2A, PRRC2B, PRRC2C, PSIP1, PSMA2, PSMA5, PSMA6, PSMA7, PSMB1, PSMB2, PSMB3, PSMB5, PSMC1, PSMC2, PSMC3, PSMC4, PSMC5, PSMC6,
PSMD1, PSMD11, PSMD12, PSMD13, PSMD14, PSMD2, PSMD3, PSMD6, PSMD7, PSMG1, PSMG2, PSPC1, PTBP1, PTBP3, PTCD3, PTGES3, PTK2B, PTN, PTRH2, PUF60, PUM2, PUS1, PUS7, PUS7L, PYCR3,
QARS, QKI, RAB10, RAB11B, RAB35, RAB5C, RAB7A, RAC1, RACK1, RAD21, RAD50, RAE1, RALY, RANBP2, RANGAP1, RAP1B, RAP2B, RARS1, RARS2, RASAL3, RBBP4, RBBP7, RBM10, RBM12, RBM14,
RBM15, RBM17, RBM19, RBM22, RBM26, RBM27, RBM3, RBM39, RBM42, RBMX, RCC1, RCC2, RCN1, RECQL, RFC1, RFC2, RFC3, RFC4, RFC5, RNF2, RNH1, RNMT, RNPEP, RPA1, RPA2,
RPL10, RPL10A, RPL11, RPL12, RPL13, RPL13A, RPL14, RPL15, RPL17, RPL18, RPL18A, RPL19, RPL21, RPL22, RPL23, RPL23A, RPL24, RPL26, RPL26L1, RPL27, RPL27A, RPL28, RPL29, RPL3, RPL30,
RPL31, RPL32, RPL35, RPL36, RPL36A, RPL37, RPL38, RPL4, RPL5, RPL6, RPL7, RPL7A, RPL8, RPLP0, RPLP1, RPLP2, RPN1, RPN2, RPP30, RPP38, RPS10, RPS11, RPS12, RPS13, RPS14,
RPS15, RPS15A, RPS16, RPS17, RPS18, RPS19, RPS2, RPS20, RPS21, RPS23, RPS24, RPS25, RPS26, RPS27, RPS27L, RPS28, RPS29, RPS3, RPS3A, RPS4X, RPS4Y1, RPS4Y2, RPS5, RPS6, RPS6KA1,
RPS6KA2, RPS6KA3, RPS6KA4, RPS6KA6, RPS6KB1, RPS7, RPS8, RPS9, RPSA, RRBP1, RRM1, RRM2, RRP12, RRS1, RSL1D1, RSU1, RTCA, RTCB, RTRAF, RUVBL1, RUVBL2, RXRB, S100A10, S100A8, SACK1H,
SAFB2, SAR1A, SARS1, SART1, SART3, SCAF11, SCAF4, SCAMP3, SCCPDH, SCFD2, SCRIB, SCYL1, SDAD1, SDHA, SEC22B, SEC23B, SEC24C, SEC31B, SEC61B, SEC63, SEPTIN2, SEPTIN7, SEPTIN9, SERBP1, SERPINB12,
SERPINB8, SERPINH1, SET, SF1, SF3A1, SF3A2, SF3A3, SF3B1, SF3B2, SF3B3, SF3B4, SF3B5, SFPQ, SFXN3, SGK1, SGPL1, SH3BP1, SHBG, SHMT2, SIK2, SIK3, SIPA1, SKIC3, SKIC8, SLC1A3,
SLC1A5, SLC25A1, SLC25A12, SLC25A13, SLC25A24, SLC25A3, SLC25A4, SLC3A2, SLC7A5, SLIRP, SLTM, SMAD6, SMAD9, SMAP2, SMARCA4, SMARCB1, SMARCC1, SMC2, SMC4, SMCHD1, SMU1, SMURF2, SNAP23, SND1, SNRNP200,
SNRNP40, SNRNP70, SNRPA, SNRPA1, SNRPB, SNRPB2, SNRPC, SNRPD1, SNRPD2, SNRPD3, SNRPE, SNU13, SOX15, SPATS2L, SPR, SPTAN1, SPTBN1, SQOR, SQSTM1, SREK1, SRI, SRP14, SRP9, SRPRA, SRPRB,
SRRM2, SRRT, SRSF1, SRSF11, SRSF2, SRSF3, SRSF4, SRSF5, SRSF6, SRSF7, SRSF9, SSB, SSBP1, ST13, STAT3, STIP1, STK10, STK3, STK33, STK4, STOM, STON2, STRAP, STX4, STXBP2,
STXBP3, SUB1, SUCLA2, SUMO2, SUN2, SUPT4H1, SUPT5H, SUPV3L1, SURF4, SYK, SYMPK, SYNCRIP, SYNE1, TAF15, TANK, TARDBP, TARS1, TARS2, TBK1, TBL2, TCEAL1, TCP1, TDRD5, TECR, TFAM,
TFB2M, TFPI, TFRC, TGM2, THBS1, THOC2, THRAP3, THUMPD1, TIA1, TIAL1, TICAM2, TIMM50, TJP1, TJP2, TK1, TKT, TLN1, TMED1, TMED10, TMED2, TMED7, TMED9, TMEM109, TMEM214, TMPO,
TNIK, TNK1, TNK2, TNPO1, TNPO2, TNRC6B, TOE1, TOP1, TOX4, TP53, TP53BP1, TPM3, TPP1, TPR, TRA2B, TRAF6, TRAP1, TRIM11, TRIM25, TRIM28, TRIM29, TRIP13, TRMT112, TRMT2A, TRMT6,
TRMT61A, TRPS1, TSC1, TSLIG2, TSLIG3A, TSLIG3B, TSN, TSR1, TTC9C, TTLL12, TTN, TUBA1A, TUBA1B, TUBA1C, TUBA4A, TUBAL3, TUBB, TUBB1, TUBB3, TUBB4A, TUBB4B, TUBB6, TUBB8, TUFM, TXN,
TYSND1, U2AF1, U2AF2, U2SURP, UBA1, UBA52, UBA7, UBAP2L, UBB, UBC, UBD, UBE2DNL, UBE2L3, UBE2M, UBE2N, UBE2O, UBE3C, UBR4, UBR5, UFL1, UHRF1, ULK3, UPF1, UQCRC2, USP10,
USP11, USP15, USP3, USP34, USP39, USP7, USP9X, UTP14A, UTP3, UTRN, VAPA, VARS1, VARS2, VASP, VBP1, VCL, VCP, VDAC2, VPS26A, VPS28, VPS35, WASHC5, WDR48, WDR5, WDR6,
WDR77, WWP1, WWP2, XAB2, XPO1, XPO4, XPO7, XPOT, XRCC4, XRCC5, XRCC6, XRN2, YARS2, YBEY, YBX1, YBX3, YES1, YTHDF2, YTHDF3, YWHAB, YWHAE, YWHAG, YWHAH, YWHAQ, YWHAZ,
ZC3H11A, ZC3H15, ZC3H4, ZC3HAV1, ZCCHC3, ZCCHC8, ZFP91, ZFR, ZMPSTE24, ZNF326, ZNF787, ZNRD2, ZRANB2, ZW10, ZWILCH, ZYX

Link: http://www.ncbi.nlm.nih.gov/gene/8665
